Apert Syndrome
Homo sapiens, Harmonizome dataset DisGeNET Gene-Disease Associations

Link: https://www.disgenet.org/browser/0/1/0/C0001193
Set type: disease
Association: gene-disease associations curated from genetic association studies
Measurement: genetic association by data aggregation from genome-wide association and other genetic association studies

Genes (20):
FN1, STAT3, BMP2, CCND1, FGFR2, FGFR1, ERF, FGF10, TWIST1, RET, PIN1, TBC1D20, FGF8, FGF2, MAPK8, FGF13, FGF19, FGFR3, COL2A1, RAB18
